abnormal cardiac ventricle morphology
Xenopus laevis, Xenbase phenotype annotations

Any unspecified morphological anomaly of the cardiac ventricle, such as, for example, abnormal shape or colour.

Identifier: XPO:0102368
Synonyms: abnormal morphology of cardiac ventricle

Genes whose perturbation gives this phenotype (4):
- capn2.L (calpain 2 L homeolog): CRISPR PMID:37663545; morpholino injection PMID:37663545
- capn2.S (calpain 2 S homeolog): CRISPR PMID:37663545; morpholino injection PMID:37663545
- fbrsl1.L (fibrosin-like 1 L homeolog): morpholino injection PMID:38501224
- fbrsl1.S (fibrosin-like 1 S homeolog): morpholino injection PMID:38501224
